purine ribonucleoside diphosphate catabolic process (GO:0009181)
Mus musculus, miEAA, GO Annotations indirect mature

microRNAs (10):
mmu-miR-1187, mmu-miR-1198-5p, mmu-miR-466a-5p, mmu-miR-466d-5p, mmu-miR-466e-5p, mmu-miR-466i-5p, mmu-miR-466k, mmu-miR-466l-5p, mmu-miR-466p-5p, mmu-miR-511-3p
